Organism: Homo sapiens
Source: Orphanet rare diseases and associated genes

Associated genes (1):
- HRG (histidine rich glycoprotein): disease-causing germline mutation(s), PMID:9414276

Disease: Hereditary thrombophilia due to congenital histidine-rich (poly-L) glycoprotein deficiency
A rare, genetic, coagulation disorder characterized by a tendency to develop thrombosis, resulting from decreased histidine-rich glycoprotein (HRG) plasma levels. Manifestations are variable depending on location of thrombosis, but may include headaches, diplopia, progressive pain, limb swelling, itching or ulceration, and brownish skin discoloration, among others.
Identifier: ORPHA:217467
Parent terms: is a Rare hereditary thrombophilia
